Hydrophis peronii: curated Gene Ontology annotations
Source: UniProt-GOA
Evidence codes: EXP inferred from experiment

extracellular region (cellular component, GO:0005576)
- Q5UFR8 (Short neurotoxin 1): located in, EXP PMID:3341735
